Disease: primary autosomal recessive microcephaly 21
Species: Homo sapiens
Database: Rat Genome Database disease ontology annotations
Description: A primary autosomal recessive microcephaly that has material basis in homozygous mutation in the NCAPD2 gene on chromosome 12p13.
Identifier: DOID:0051032
Synonyms: MCPH21
Parent terms: is a autosomal recessive primary microcephaly
Evidence codes: IAGP association of genotype and phenotype

Genes annotated directly (1):
- NCAPD2 (non-SMC condensin I complex subunit D2): IAGP from ClinVar; IAGP from OMIM; IAGP from ClinVar PMID:25741868
